# neurotransmitter receptor transport, endosome to postsynaptic membrane

Organism: Homo sapiens
Source: SynGO

Annotated genes (7):
- VPS35 (VPS35 retromer complex component): PMID 28384478 (cultneuron, confocal, frap, knockout, antibody)
- GRIP2 (glutamate receptor interacting protein 2): PMID 20956289 (cultneuron, confocal, wb, generic, knockout)
- RAB8A (RAB8A, member RAS oncogene family): PMID 18045925 (intacttissue, confocal, field, overexpression)
- SCRIB (scribble planar cell polarity protein): PMID 25310985 (intacttissue, cultneuron, nonneuron, wffluo, patchclamp, rnai, overexpression)
- RAB11A (RAB11A, member RAS oncogene family): PMID 18045925 (intacttissue, confocal, field, overexpression)
- GRIP1 (glutamate receptor interacting protein 1): PMID 20956289 (cultneuron, confocal, wb, generic, knockout)
- NSG1 (neuronal vesicle trafficking associated 1): PMID 16037816 (cultneuron, confocal, overexpression, antibody)

GO term: GO:0098887
